PMC6985539 F1
Homo sapiens, Enrichr library PFOCR Pathways 2023

Study: PMC6985539
Set type: genes read from a pathway figure of a published paper
Resource: https://pfocr.wikipathways.org/

Genes (12):
- EZH2 (enhancer of zeste 2 polycomb repressive complex 2 subunit)
- RB1 (RB transcriptional corepressor 1)
- CHGA (chromogranin A)
- FOXA2 (forkhead box A2)
- GRK3 (G protein-coupled receptor kinase 3)
- AURKA (aurora kinase A)
- AURKB (aurora kinase B)
- CREB1 (cAMP responsive element binding protein 1)
- RET (ret proto-oncogene)
- ENO2 (enolase 2)
- ONECUT2 (one cut homeobox 2)
- HDAC2 (histone deacetylase 2)
